# mitotic cytokinesis

Organism: Candida albicans SC5314
Source: Gene Ontology annotations
Aspect: biological process
Evidence codes: IBA biological aspect of ancestor; IEA electronic annotation; IMP mutant phenotype

A cell cycle process that results in the division of the cytoplasm of a cell after mitosis, resulting in the separation of the original cell into two daughter cells.

Genes annotated directly (4):
- TPM2 (tropomyosin): acts upstream of or within, IEA | involved in, IBA
- CDC15 (serine/threonine protein kinase): acts upstream of or within, IMP PMID:29891974
- HOF1 (formin-binding protein): acts upstream of or within, IMP PMID:31940254
- CAALFM_C503370CA (uncharacterized protein): involved in, IBA

Genes annotated directly: acts upstream of or within, IEA (7):
- WAL1 (actin-binding protein)
- MYO2 (myosin 2)
- YPT31 (Rab family GTPase)
- ARP3 (actin-related protein 3)
- SCP1 (Scp1p)
- MYO1 (myosin 1)
- MYO5 (myosin 5)

Further genes annotated to more specific terms (32):
CHT3, TUB4, BUD31, BNR1, SEC15, SPR28, RSR1, IQG1, RGD1, MEA1, BNI1, CRZ1, SPA2, SEP7, RVS161, BUD5, CAALFM_C208960CA, CAALFM_CR01180WA, COF1, MSB2, TPD3, RAX2, INT1, GSC1, PPH21,
CDC11, CDC14, BUD2, KIN2, CAALFM_C106700WA, MLC1, CAALFM_C401950WA

Identifier: GO:0000281
Synonyms: cytokinesis after mitosis
Parent terms: is a cytoskeleton-dependent cytokinesis; is a mitotic cell cycle process
Child terms with annotated genes: cellular bud site selection (14); cellular bud neck septin ring organization (5); mitotic actomyosin contractile ring maturation (1); mitotic cytokinetic process (17); protein localization to mitotic actomyosin contractile ring (1)
